Organism: Sus scrofa
Source: Gene Ontology annotations
Aspect: biological process
Evidence codes: IBA biological aspect of ancestor; IEA electronic annotation

Genes annotated directly (3):
- ACADS (acyl-CoA dehydrogenase short chain): involved in, IBA
- PROM2 (prominin 2): involved in, IEA
- UNC119 (unc-119 lipid binding chaperone): involved in, IBA; IEA

GO term: negative regulation of caveolin-mediated endocytosis
Any process that stops, prevents or reduces the frequency, rate or extent of caveolin-mediated endocytosis.
Identifier: GO:2001287
Synonyms: negative regulation of caveolae-dependent endocytosis; negative regulation of caveolae-mediated endocytosis; negative regulation of caveolin-dependent endocytosis
Parent terms: is a negative regulation of endocytosis; is a regulation of caveolin-mediated endocytosis
Regulates: negatively regulates caveolin-mediated endocytosis
